Set: SIN3A_Panc1_hg19_1 (part 1 of 4)
Species: Homo sapiens
Database: Harmonizome dataset ENCODE Transcription Factor Binding Site Profiles
Set type: transcription factor binding site profile
Association: gene-transcription factor binding site profile associations by binding of transcription factor near transcription start site of gene in cell line
Measurement: transcription factor DNA-binding by ChIP-seq

Genes (10668):
AAAS, AACS, AADAT, AAGAB, AAK1, AAMDC, AAMP, AANAT, AAR2, AARS1, AARS2, AARSD1, AASDH, AASDHPPT, AATF, ABCA1, ABCA15P, ABCA17P, ABCA3, ABCA5, ABCA7, ABCB10, ABCB6, ABCB8, ABCB9,
ABCC1, ABCC10, ABCC3, ABCC4, ABCC5, ABCD1, ABCD3, ABCD4, ABCE1, ABCF2, ABCF3, ABCG2, ABHD10, ABHD11, ABHD12, ABHD13, ABHD14A, ABHD14A-ACY1, ABHD14B, ABHD15, ABHD17B, ABHD17C, ABHD18, ABHD2, ABHD3,
ABHD4, ABHD5, ABHD6, ABHD8, ABI1, ABI2, ABITRAM, ABL1, ABL2, ABLIM2, ABLIM3, ABRACL, ABRAXAS1, ABRAXAS2, ABT1, ABTB1, ABTB2, ACAA1, ACAA2, ACACA, ACAD10, ACAD11, ACAD8, ACAD9, ACADM,
ACADS, ACADSB, ACADVL, ACAP2, ACAP3, ACAT1, ACAT2, ACBD3, ACBD4, ACBD5, ACBD6, ACBD7, ACCS, ACD, ACE, ACER2, ACER3, ACHE, ACIN1, ACLY, ACO1, ACO2, ACOT12, ACOT13, ACOT7,
ACOT8, ACOT9, ACOX1, ACOX3, ACP1, ACP2, ACP6, ACSF2, ACSF3, ACSL1, ACSL3, ACSL4, ACSS1, ACSS2, ACTA2, ACTB, ACTG1, ACTL6A, ACTMAP, ACTN1, ACTN3, ACTN4, ACTR10, ACTR1A, ACTR1B,
ACTR2, ACTR3, ACTR3B, ACTR5, ACTR6, ACTR8, ACVR1, ACVR2A, ACVR2B, ACY1, ACYP1, ACYP2, ADA, ADAM10, ADAM15, ADAM17, ADAM22, ADAMTS15, ADAMTSL4, ADAMTSL5, ADAP1, ADAR, ADARB1, ADAT1, ADAT2,
ADAT3, ADCK1, ADCK5, ADCY3, ADCY5, ADCY9, ADD1, ADGRA3, ADGRB2, ADGRE5, ADGRF3, ADGRG6, ADGRL1, ADGRL2, ADH5, ADHFE1, ADI1, ADIPOR1, ADIPOR2, ADISSP, ADK, ADM, ADNP, ADNP2, ADO,
ADORA2B, ADPGK, ADPRH, ADPRM, ADPRS, ADRA1B, ADRB1, ADRB2, ADRM1, ADSL, ADSS1, ADSS2, AEBP2, AEN, AFAP1, AFAP1-AS1, AFAP1L1, AFAP1L2, AFDN, AFDN-DT, AFF1, AFF4, AFG1L, AFG2A, AFG2B,
AFG3L1P, AFG3L2, AFMID, AFTPH, AGA, AGAP1, AGAP11, AGAP3, AGBL2, AGBL3, AGBL5, AGFG1, AGFG2, AGGF1, AGK, AGL, AGMAT, AGO1, AGO2, AGO3, AGO4, AGPAT2, AGPAT4, AGPAT5, AGPS,
AGRN, AGTPBP1, AGTRAP, AHCTF1, AHCYL1, AHCYL2, AHDC1, AHI1, AHI1-DT, AHNAK, AHNAK2, AHR, AHSA1, AHSA2P, AIDA, AIFM1, AIFM2, AIG1, AIMP1, AIMP2, AIP, AIRIM, AJM1, AJUBA, AK1,
AK2, AK3, AK4, AK7, AK8, AK9, AKAP1, AKAP10, AKAP11, AKAP13, AKAP17A, AKAP7, AKAP8, AKAP8L, AKAP9, AKIP1, AKIRIN1, AKIRIN2, AKR1A1, AKR1B1, AKR1E2, AKR7A2, AKT1S1, AKT2, AKTIP,
ALAD, ALAS1, ALCAM, ALDH18A1, ALDH1A3, ALDH1B1, ALDH3A2, ALDH3B1, ALDH4A1, ALDH5A1, ALDH6A1, ALDH7A1, ALDH9A1, ALDOA, ALG1, ALG10, ALG10B, ALG11, ALG12, ALG13, ALG2, ALG3, ALG5, ALG6, ALG8,
ALG9, ALKBH1, ALKBH2, ALKBH4, ALKBH5, ALKBH6, ALKBH7, ALKBH8, ALMS1, ALS2, ALYREF, AMACR, AMD1, AMDHD2, AMER3, AMFR, AMIGO1, AMIGO2, AMN1, AMOTL2, AMPD2, AMPD3, AMZ2, AMZ2P1, ANAPC1,
ANAPC10, ANAPC11, ANAPC13, ANAPC15, ANAPC16, ANAPC2, ANAPC4, ANAPC5, ANAPC7, ANG, ANGEL1, ANGEL2, ANGPTL4, ANGPTL5, ANKAR, ANKEF1, ANKFY1, ANKH, ANKHD1, ANKHD1-EIF4EBP3, ANKIB1, ANKLE2, ANKMY1, ANKMY2, ANKRA2,
ANKRD10, ANKRD11, ANKRD12, ANKRD13A, ANKRD13B, ANKRD13C, ANKRD13C-DT, ANKRD13D, ANKRD16, ANKRD17, ANKRD18A, ANKRD20A5P, ANKRD24, ANKRD27, ANKRD28, ANKRD30BL, ANKRD31, ANKRD33B, ANKRD34A, ANKRD35, ANKRD36, ANKRD36B, ANKRD37, ANKRD39, ANKRD40,
ANKRD42, ANKRD44, ANKRD46, ANKRD49, ANKRD50, ANKRD52, ANKRD54, ANKRD6, ANKS1A, ANKS1B, ANKS3, ANKS6, ANKZF1, ANLN, ANO6, ANO8, ANP32A, ANP32B, ANP32E, ANPEP, ANTKMT, ANTXR1, ANTXR2, ANXA11, ANXA2,
ANXA2R, ANXA4, ANXA5, ANXA6, ANXA7, AOPEP, AP1AR, AP1B1, AP1G1, AP1M1, AP1S2, AP1S3, AP2A1, AP2A2, AP2B1, AP2M1, AP2S1, AP3B1, AP3B2, AP3D1, AP3M1, AP3S1, AP3S2, AP4B1, AP4E1,
AP4M1, AP4S1, AP5M1, AP5S1, AP5Z1, APAF1, APBA3, APBB2, APBB3, APC, APEH, APEX1, APEX2, APH1A, APH1B, API5, APIP, APLF, APLN, APLP1, APLP2, APMAP, APOE, APOL2, APOLD1,
APOM, APOO, APOOL, APP, APPBP2, APPL1, APPL2, APRT, APTX, AQP11, AQR, ARAF, ARAP1, ARAP2, ARB2A, ARCN1, AREL1, ARF1, ARF3, ARF4, ARF5, ARF6, ARFGAP1, ARFGAP2, ARFGAP3,
ARFGEF1, ARFGEF2, ARFIP1, ARFIP2, ARFRP1, ARG2, ARGLU1, ARHGAP1, ARHGAP10, ARHGAP11A, ARHGAP11B, ARHGAP12, ARHGAP17, ARHGAP19, ARHGAP19-SLIT1, ARHGAP21, ARHGAP23, ARHGAP24, ARHGAP26, ARHGAP29, ARHGAP31, ARHGAP33, ARHGAP4, ARHGAP42, ARHGAP45,
ARHGAP5, ARHGAP5-AS1, ARHGDIA, ARHGEF1, ARHGEF11, ARHGEF12, ARHGEF16, ARHGEF17, ARHGEF18, ARHGEF2, ARHGEF28, ARHGEF3, ARHGEF39, ARID1A, ARID1B, ARID2, ARID3A, ARID3B, ARID4A, ARID4B, ARID5A, ARID5B, ARIH1, ARIH2, ARIH2OS,
ARK2N, ARL1, ARL13B, ARL14EP, ARL15, ARL16, ARL2, ARL2-SNX15, ARL2BP, ARL3, ARL4A, ARL4C, ARL5A, ARL5B, ARL6, ARL6IP1, ARL6IP4, ARL6IP5, ARL6IP6, ARL8A, ARL8B, ARMC1, ARMC10, ARMC2, ARMC5,
ARMC6, ARMC7, ARMC8, ARMC9, ARMCX5, ARMCX5-GPRASP2, ARMH1, ARMH3, ARMH4, ARNT, ARPC1A, ARPC1B, ARPC2, ARPC3, ARPC4, ARPC4-TTLL3, ARPC5, ARPC5L, ARPIN, ARPIN-AP3S2, ARPP19, ARRB1, ARRB2, ARRDC1, ARRDC1-AS1,
ARRDC2, ARRDC3, ARRDC4, ARSB, ARSI, ARSJ, ARSK, ARV1, ARVCF, ASAH2B, ASAP1, ASAP2, ASAP3, ASB1, ASB13, ASB16-AS1, ASB3, ASB6, ASB7, ASB8, ASCC1, ASCC2, ASCC3, ASF1A, ASF1B,
ASH1L, ASH2L, ASL, ASNS, ASNSD1, ASPH, ASPHD1, ASPM, ASPNAT, ASPSCR1, ASS1, ASTE1, ASXL1, ASXL2, ATAD1, ATAD2, ATAD2B, ATAD3A, ATAD3B, ATAD5, ATE1, ATF1, ATF2, ATF4, ATF5,
ATF6, ATF6B, ATF7, ATF7IP2, ATG10, ATG101, ATG12, ATG13, ATG14, ATG16L1, ATG16L2, ATG2A, ATG2B, ATG3, ATG4A, ATG4B, ATG4C, ATG4D, ATG5, ATG7, ATG9A, ATIC, ATL1, ATL2, ATL3,
ATM, ATMIN, ATN1, ATOH7, ATOSA, ATOSB, ATOX1, ATP11A, ATP11B, ATP13A1, ATP13A2, ATP1A1-AS1, ATP1B1, ATP1B3, ATP23, ATP2A1, ATP2A2, ATP5F1A, ATP5F1B, ATP5F1C, ATP5F1D, ATP5F1E, ATP5IF1, ATP5MC1, ATP5MC2,
ATP5MC3, ATP5ME, ATP5MF, ATP5MF-PTCD1, ATP5MG, ATP5MJ, ATP5MK, ATP5PB, ATP5PD, ATP5PF, ATP5PO, ATP6AP1, ATP6V0A2, ATP6V0B, ATP6V0C, ATP6V0D1, ATP6V0E1, ATP6V0E2, ATP6V1A, ATP6V1B2, ATP6V1C1, ATP6V1D, ATP6V1E1, ATP6V1F, ATP6V1G1,
ATP6V1G2, ATP6V1H, ATP7A, ATP7B, ATP8A1, ATP8B1, ATP8B3, ATP9B, ATPAF1, ATPAF2, ATPSCKMT, ATR, ATRAID, ATRIP, ATRN, ATRNL1, ATRX, ATXN1, ATXN10, ATXN1L, ATXN2, ATXN2L, ATXN3, ATXN7, ATXN7L1,
ATXN7L2, ATXN7L3, ATXN7L3B, AUH, AUNIP, AUP1, AURKA, AURKAIP1, AURKB, AVEN, AVL9, AVPI1, AXDND1, AXIN1, AXIN2, AXL, AZI2, AZIN1, AZIN2, B2M, B3GALNT1, B3GALNT2, B3GALT4, B3GALT6, B3GAT3,
B3GLCT, B3GNT1, B3GNT2, B3GNT4, B3GNT5, B3GNT7, B3GNT9, B4GALNT1, B4GALNT4, B4GALT1, B4GALT2, B4GALT3, B4GALT4, B4GALT5, B4GALT6, B4GALT7, B9D1, BABAM1, BABAM2, BACC1, BACE1, BACE2, BACH2, BAD, BAG1,
BAG2, BAG3, BAG5, BAHCC1, BAHD1, BAIAP2, BAIAP2L1, BANF1, BANP, BAP1, BARD1, BARHL1, BARX2, BASP1, BASP1-AS1, BATF2, BATF3, BAX, BAZ1A, BAZ1B, BAZ2A, BAZ2B, BBC3, BBIP1, BBLN,
BBOF1, BBS1, BBS10, BBS12, BBS2, BBS4, BBS5, BBS9, BBX, BCAP29, BCAP31, BCAR3, BCAS3, BCAS4, BCAT2, BCCIP, BCDIN3D, BCKDHA, BCKDHB, BCKDK, BCL10, BCL2L1, BCL2L11, BCL2L12, BCL2L13,
BCL2L2, BCL2L2-PABPN1, BCL3, BCL6, BCL6B, BCL7A, BCL7B, BCL7C, BCL9L, BCLAF1, BCR, BCS1L, BDNF-AS, BDP1, BECN1, BEGAIN, BEND3, BEND6, BET1, BET1L, BFAR, BHLHE40, BHLHE41, BICD1, BICD2,
BICDL1, BICRA, BID, BIN1, BIN3, BIRC2, BIRC3, BIRC5, BIRC6, BIVM, BKGD, BLCAP, BLM, BLMH, BLOC1S1, BLOC1S1-RDH5, BLOC1S2, BLOC1S3, BLOC1S4, BLOC1S5, BLOC1S5-TXNDC5, BLOC1S6, BLTP2, BLTP3A, BLTP3B,
BLVRA, BLVRB, BLZF1, BMAL1, BMAL2, BMERB1, BMF, BMI1, BMP2K, BMP5, BMP6, BMP8A, BMP8B, BMPR1A, BMPR2, BMS1, BMS1P4, BNIP1, BNIP2, BNIP3, BNIP3L, BOD1, BOD1L1, BOK, BOK-AS1,
BOLA1, BOLA3, BOLA3-DT, BOP1, BORA, BORCS5, BORCS6, BORCS7, BORCS7-ASMT, BORCS8, BORCS8-MEF2B, BPGM, BPHL, BPNT1, BPNT2, BPTF, BRAF, BRAP, BRAT1, BRCA1, BRCA2, BRCC3, BRD10, BRD3, BRD3OS,
BRD7, BRD8, BRD9, BRF1, BRF2, BRI3, BRI3BP, BRICD5, BRIP1, BRIX1, BRK1, BRME1, BRMS1, BRMS1L, BROX, BRPF1, BRPF3, BRSK2, BRWD1, BRWD1-AS1, BRWD3, BSDC1, BSG, BSN, BSN-DT,
BTAF1, BTBD1, BTBD10, BTBD3, BTBD7, BTBD9, BTD, BTF3, BTF3L4, BTG1, BTG3, BTRC, BUB1, BUB1B, BUB3, BUD13, BUD23, BUD31, BYSL, BZW1, BZW2, C10orf88, C10orf95, C11orf24, C11ORF48,
C11orf58, C11orf65, C11orf68, C11orf71, C11orf91, C11orf96, C12orf43, C12orf57, C12orf60, C12orf75, C14orf119, C15orf40, C15orf61, C16orf46, C16orf86, C16orf95, C17orf100, C17orf58, C17orf75, C18ORF21, C18orf32, C18orf54, C19orf12, C19orf25, C19orf33,
C19orf44, C19orf47, C19orf48P, C19orf53, C19orf73, C1D, C1GALT1, C1orf122, C1orf159, C1orf174, C1orf198, C1orf216, C1orf220, C1orf35, C1orf50, C1orf52, C1orf53, C1orf56, C1orf74, C1QBP, C20orf144, C20orf96, C21orf58, C21orf91, C22orf23,
C22orf39, C22orf46P, C2CD2, C2CD2L, C2CD3, C2CD4C, C2CD5, C2orf15, C2orf42, C2orf68, C2orf69, C2orf72, C2orf76, C3orf18, C3orf38, C3orf52, C3orf62, C4orf33, C4orf46, C5orf15, C5orf22, C5orf24, C5orf34, C5orf63, C6orf120,
C6orf132, C6orf52, C6orf62, C6orf89, C7orf25, C7orf57, C8G, C8orf33, C8orf44, C8orf44-SGK3, C8orf58, C8orf76, C8orf82, C9orf163, C9orf40, C9orf43, C9orf72, C9orf78, C9orf85, CA13, CA8, CAAP1, CAB39, CAB39L, CABCOCO1,
CABIN1, CABLES1, CABLES2, CABYR, CACHD1, CACNA1D, CACNA1G, CACNA1H, CACNB3, CACNG2, CACNG4, CACNG6, CACTIN, CACTIN-AS1, CACUL1, CACYBP, CAD, CAGE1, CAHM, CALCOCO1, CALCOCO2, CALM1, CALM2, CALM3, CALR,
CALR3, CALU, CAMK2D, CAMK2G, CAMK2N2, CAMKK1, CAMKK2, CAMKMT, CAMLG, CAMSAP1, CAMSAP2, CAMTA1, CAMTA2, CAND1, CANT1, CANX, CAP1, CAP2, CAPN1, CAPN10, CAPN15, CAPN5, CAPN7, CAPNS1, CAPRIN1,
CAPRIN2, CAPS2, CAPZA1, CAPZA2, CAPZB, CARD10, CARD19, CARF, CARHSP1, CARINH, CARM1, CARMIL3, CARNMT1, CARS1, CARS2, CASC2, CASC3, CASD1, CASK, CASKIN2, CASP2, CASP3, CASP6, CASP7, CASP8,
CASP8AP2, CASP9, CAST, CASTOR1, CASTOR2, CASTOR3P, CASZ1, CAT, CATSPER2P1, CATSPERD, CATSPERG, CATSPERZ, CAV1, CAV2, CAVIN1, CAVIN3, CBARP, CBFA2T2, CBFB, CBL, CBLB, CBLL1, CBLN3, CBR4, CBS,
CBX1, CBX2, CBX3, CBX3P2, CBX4, CBX5, CBX6, CBX7, CBX8, CBY1, CC2D1A, CC2D1B, CC2D2B, CCAR1, CCAR2, CCDC102B, CCDC106, CCDC107, CCDC117, CCDC12, CCDC121, CCDC122, CCDC124, CCDC126, CCDC127,
CCDC13, CCDC134, CCDC137, CCDC138, CCDC14, CCDC142, CCDC146, CCDC148, CCDC15, CCDC150, CCDC157, CCDC159, CCDC163, CCDC167, CCDC174, CCDC18, CCDC180, CCDC186, CCDC191, CCDC24, CCDC25, CCDC28A, CCDC28B, CCDC32, CCDC34,
CCDC39, CCDC40, CCDC43, CCDC47, CCDC50, CCDC51, CCDC57, CCDC59, CCDC6, CCDC61, CCDC62, CCDC66, CCDC7, CCDC71, CCDC71L, CCDC77, CCDC78, CCDC82, CCDC83, CCDC85B, CCDC85C, CCDC86, CCDC87, CCDC88A, CCDC88C,
CCDC9, CCDC90B, CCDC92, CCDC93, CCDC97, CCL2, CCM2, CCN1, CCN2, CCNA2, CCNB1, CCNB2, CCNC, CCND1, CCND3, CCNDBP1, CCNE1, CCNE2, CCNF, CCNG1, CCNG2, CCNH, CCNI, CCNJ, CCNJL,
CCNK, CCNL1, CCNL2, CCNO, CCNQ, CCNT1, CCNT2, CCNYL1, CCP110, CCPG1, CCS, CCSAP, CCSER2, CCT2, CCT3, CCT4, CCT5, CCT6A, CCT6A2P, CCT6A3P, CCT6B, CCT7, CCT8, CCZ1B, CD109,
CD151, CD164, CD24, CD276, CD2AP, CD2BP2, CD320, CD44, CD46, CD47, CD55, CD59, CD63, CD68, CD70, CD81, CD83, CD8A, CD9, CD99L2, CDADC1, CDAN1, CDC123, CDC14A, CDC14B,
CDC16, CDC20, CDC20B, CDC23, CDC25A, CDC25B, CDC25C, CDC26, CDC27, CDC34, CDC37, CDC37L1, CDC40, CDC42, CDC42BPA, CDC42BPB, CDC42BPG, CDC42EP1, CDC42EP2, CDC42EP3, CDC42EP4, CDC42SE1, CDC42SE2, CDC45, CDC50A,
CDC5L, CDC6, CDC7, CDC73, CDCA2, CDCA3, CDCA4, CDCA5, CDCA7, CDCA7L, CDCA8, CDH2, CDH23, CDH24, CDHR2, CDIN1, CDIP1, CDIPT, CDK1, CDK10, CDK11A, CDK11B, CDK12, CDK13, CDK16,
CDK17, CDK19, CDK2, CDK20, CDK2AP1, CDK2AP2, CDK4, CDK5, CDK5R1, CDK5RAP1, CDK5RAP3, CDK6, CDK7, CDK8, CDK9, CDKL1, CDKL2, CDKL3, CDKN1B, CDKN1C, CDKN2AIP, CDKN2C, CDKN2D, CDKN3, CDNF,
CDON, CDPF1, CDR2, CDR2L, CDS1, CDS2, CDT1, CDV3, CDX2, CEBPA, CEBPB, CEBPD, CEBPG, CEBPZ, CECR7, CELF1, CELF6, CELSR1, CELSR3, CEMIP, CEMIP2, CEMP1, CENATAC, CEND1, CENPA,
CENPB, CENPBD1P, CENPC, CENPE, CENPF, CENPH, CENPI, CENPK, CENPL, CENPM, CENPN, CENPO, CENPP, CENPQ, CENPS, CENPS-CORT, CENPT, CENPU, CENPV, CENPW, CEP104, CEP112, CEP120, CEP126, CEP131,
CEP135, CEP15, CEP152, CEP162, CEP164, CEP170, CEP170B, CEP19, CEP192, CEP20, CEP250, CEP290, CEP295, CEP350, CEP41, CEP43, CEP44, CEP55, CEP57, CEP57L1, CEP63, CEP68, CEP70, CEP72, CEP76,
CEP78, CEP83, CEP85, CEP89, CEP95, CEP97, CEPT1, CERCAM, CERK, CERKL, CERS1, CERS2, CERS4, CERS5, CERS6, CERT1, CES2, CETN2, CETN3, CETN4P, CFAP119, CFAP144, CFAP184, CFAP20, CFAP206,
CFAP20DC, CFAP210, CFAP221, CFAP251, CFAP263, CFAP298, CFAP299, CFAP300, CFAP36, CFAP410, CFAP418, CFAP43, CFAP46, CFAP52, CFAP53, CFAP57, CFAP58, CFAP61, CFAP65, CFAP68, CFAP69, CFAP70, CFAP90, CFAP91, CFAP97,
CFAP97D1, CFD, CFDP1, CFL1, CFL1P1, CFL2, CFLAR, CGAS, CGB7, CGGBP1, CGN, CGNL1, CGRRF1, CHAC1, CHAF1A, CHAF1B, CHAMP1, CHCHD1, CHCHD10, CHCHD2, CHCHD3, CHCHD4, CHCHD5, CHCHD6, CHCHD7,
CHD1L, CHD3, CHD4, CHD5, CHD6, CHD7, CHD8, CHD9, CHDH, CHEK1, CHEK2, CHERP, CHFR, CHGB, CHIC2, CHKA, CHKB, CHKB-CPT1B, CHLSN, CHM, CHMP1A, CHMP1B, CHMP2A, CHMP2B, CHMP3,
CHMP4A, CHMP4B, CHMP5, CHMP6, CHN1, CHORDC1, CHP1, CHPF, CHPF2, CHPT1, CHRAC1, CHRNA5, CHST10, CHST11, CHST12, CHST14, CHST15, CHST3, CHST7, CHSY1, CHTF18, CHTF8, CHTOP, CHUK, CHURC1,
CHURC1-FNTB, CIAO1, CIAO2A, CIAO2B, CIAO3, CIAPIN1, CIB1, CIB2, CIBAR1, CIBAR1-DT, CIC, CIDECP1, CILK1, CINP, CIP2A, CIPC, CIRBP, CIRBP-AS1, CIRSR, CISD1, CISD2, CISD3, CIT, CITED2, CITED4,
CIZ1, CKAP2, CKAP2L, CKAP4, CKAP5, CKB, CKLF, CKLF-CMTM1, CKS1B, CKS2, CLASP1, CLASP2, CLASRP, CLBA1, CLCC1, CLCF1, CLCN2, CLCN3, CLCN5, CLCN6, CLCN7, CLDN1, CLDN12, CLDN4, CLDND1,
CLDND2, CLEC16A, CLGN, CLHC1, CLIC3, CLIC4, CLINT1, CLIP1, CLIP2, CLIP4, CLK1, CLK2, CLK4, CLMN, CLN3, CLN5, CLN6, CLNS1A, CLOCK, CLP1, CLPB, CLPP, CLPTM1, CLPTM1L, CLPX,
CLSPN, CLSTN1, CLTA, CLTB, CLTC, CLTCL1, CLU, CLUH, CMBL, CMC1, CMC2, CMC4, CMPK1, CMSS1, CMTM3, CMTM4, CMTM6, CMTM7, CMTM8, CMTR1, CNBP, CNDP2, CNEP1R1, CNIH1, CNIH2,
CNIH3, CNIH4, CNKSR3, CNN2, CNN3, CNNM1, CNNM2, CNNM3, CNNM4, CNOT1, CNOT10, CNOT11, CNOT12, CNOT2, CNOT3, CNOT4, CNOT6, CNOT6L, CNOT7, CNOT8, CNOT9, CNP, CNPPD1, CNPY2, CNPY3,
CNPY4, CNST, CNTD1, CNTROB, COA1, COA3, COA4, COA5, COA6, COA7, COA8, COASY, COG1, COG2, COG3, COG5, COG7, COG8, COIL, COL18A1, COL26A1, COL27A1, COL5A2, COL6A4P1, COLGALT1,
COMMD1, COMMD10, COMMD2, COMMD3, COMMD3-BMI1, COMMD4, COMMD5, COMMD6, COMMD7, COMMD8, COMMD9, COMTD1, COP1, COPA, COPB1, COPB2, COPE, COPG1, COPG2, COPRS, COPS2, COPS3, COPS4, COPS6, COPS7A,
COPS7B, COPS8, COPS9, COPZ1, COPZ2, COQ10A, COQ10B, COQ2, COQ3, COQ4, COQ5, COQ6, COQ7, COQ8A, COQ8B, COQ9, CORO1A, CORO1B, CORO1C, CORO2A, CORO7, CORO7-PAM16, COTL1, COX10, COX11,
COX14, COX15, COX16, COX17, COX18, COX19, COX20, COX4I1, COX5A, COX5B, COX6A1, COX6B1, COX6B2, COX6C, COX7A2, COX7A2L, COX7B, COX7C, COX8A, COXFA4, COXFA4L2, COXFA4L3, CPAP, CPD, CPEB1,
CPEB2, CPEB3, CPEB4, CPLANE1, CPLANE2, CPLX1, CPLX2, CPNE1, CPNE2, CPNE3, CPNE7, CPNE8, CPNE9, CPOX, CPQ, CPS1, CPSF1, CPSF2, CPSF3, CPSF4, CPSF6, CPSF7, CPT1A, CPT2, CPTP,
CR1L, CRABP2, CRACR2B, CRADD, CRAMP1, CRAT, CRBN, CRCP, CREB1, CREB3, CREB3L2, CREB3L4, CREBBP, CREBL2, CREBRF, CREBZF, CREG1, CRELD1, CRELD2, CREM, CRH, CRIM1, CRIP1, CRIP2, CRIPT,
CRISPLD2, CRK, CRKL, CRLF3, CRLS1, CRMA, CRNDE, CROT, CRTAP, CRTC1, CRTC2, CRTC3, CRY1, CRY2, CRYBB2P1, CRYBG1, CRYL1, CRYM, CRYZ, CRYZL1, CS, CSAD, CSDE1, CSE1L, CSF1,
CSGALNACT2, CSK, CSKMT, CSNK1A1, CSNK1D, CSNK1E, CSNK1G1, CSNK1G2, CSNK1G3, CSNK2A1, CSNK2A2, CSPG4, CSPP1, CSRNP1, CSRNP2, CSRP1, CSRP2, CST3, CSTB, CSTF1, CSTF2, CSTF3, CSTPP1, CT62, CTBP1,
CTBP1-DT, CTBP2, CTBS, CTC1, CTCF, CTDNEP1, CTDP1, CTDSP1, CTDSP2, CTDSPL2, CTF1, CTH, CTIF, CTNNA1, CTNNAL1, CTNNB1, CTNNBIP1, CTNNBL1, CTNND1, CTNS, CTPS1, CTR9, CTSA, CTSB, CTSC,
CTSD, CTSF, CTSH, CTSL, CTSV, CTSZ, CTTN, CTU1, CTU2, CTXN1, CUEDC2, CUL1, CUL2, CUL3, CUL4A, CUL5, CUL7, CUL9, CUTA, CUTC, CUX1, CWC15, CWC25, CWF19L1, CWF19L2,
CXADR, CXCL1, CXorf38, CXorf58, CXXC1, CXXC5, CYB561, CYB561A3, CYB561D1, CYB561D2, CYB5A, CYB5B, CYB5D1, CYB5D2, CYB5R1, CYB5R2, CYB5R3, CYB5R4, CYB5R5, CYBA, CYBC1, CYC1, CYCS, CYFIP1, CYLD,
CYP1B1, CYP20A1, CYP26C1, CYP27B1, CYP2R1, CYP2U1, CYP39A1, CYP46A1, CYP4V2, CYP51A1, CYREN, CYRIB, CYS1, CYSRT1, CYSTM1, CYTH1, CYTH2, CYTH3, CZIB, D2HGDH, DAAM1, DACT3, DAD1, DAG1, DAGLB,
DALRD3, DANCR, DAP, DAP3, DAPK2, DAPK3, DARS1, DARS2, DAZAP1, DAZAP2, DBF4, DBF4B, DBI, DBIL5P, DBN1, DBNDD1, DBNDD2, DBNL, DBP, DBR1, DBT, DCAF1, DCAF10, DCAF11, DCAF12,
DCAF13, DCAF15, DCAF16, DCAF17, DCAF4, DCAF5, DCAF6, DCAF7, DCAF8, DCAKD, DCBLD1, DCBLD2, DCDC1, DCK, DCLK2, DCLRE1A, DCLRE1B, DCLRE1C, DCP1A, DCP1B, DCP2, DCPH1, DCPS, DCTD, DCTN1,
DCTN2, DCTN3, DCTN4, DCTN5, DCTN6, DCTPP1, DCUN1D1, DCUN1D2, DCUN1D3, DCUN1D4, DCUN1D5, DCXR, DDA1, DDAH1, DDAH2, DDB1, DDB2, DDHD1, DDHD2, DDI2, DDIAS, DDIT3, DDIT4, DDN, DDOST,
DDRGK1, DDX1, DDX10, DDX11, DDX11L2, DDX12P, DDX17, DDX18, DDX19A, DDX19B, DDX20, DDX21, DDX23, DDX24, DDX27, DDX28, DDX31, DDX39A, DDX39B, DDX3X, DDX41, DDX42, DDX43, DDX46, DDX47,
DDX49, DDX5, DDX50, DDX51, DDX54, DDX55, DDX56, DDX59, DDX6, DEAF1, DECR1, DECR2, DEDD, DEDD2, DEF8, DEGS1, DEK, DELE1, DEMA1, DENND10, DENND10P1, DENND1A, DENND1B, DENND2B, DENND3,
DENND4A, DENND4B, DENND5A, DENND5B, DENND6A, DENND6B, DENR, DEPDC1, DEPDC1B, DEPDC4, DEPDC5, DEPDC7, DEPP1, DEPTOR, DERA, DERL1, DERL2, DERL3, DESI1, DESI2, DET1, DEXI, DFFA, DFFB, DGAT1,
DGAT2, DGCR2, DGCR5, DGCR6, DGCR6L, DGCR8, DGKD, DGKE, DGKH, DGUOK, DHCR24, DHCR7, DHDDS, DHFR, DHFR2, DHODH, DHPS, DHRS1, DHRS11, DHRS12, DHRS13, DHRS3, DHRS4, DHRS4-AS1, DHRS4L1,
DHRS7, DHTKD1, DHX15, DHX29, DHX30, DHX33, DHX34, DHX35, DHX36, DHX37, DHX38, DHX40, DHX57, DHX8, DHX9, DIABLO, DIAPH1, DIAPH3, DICER1, DICER1-AS1, DIDO1, DIMT1, DIP2A, DIP2B, DIP2C,
DIPK1A, DIPK2A, DIRAS1, DIS3, DIS3L, DIS3L2, DISP1, DISP2, DISP3, DIXDC1, DKC1, DKFZP434A062, DKK1, DKKL1, DLAT, DLD, DLEU1, DLEU2, DLG1, DLG2, DLG4, DLG5, DLGAP5, DLK2, DLL1,
DLL3, DLL4, DLST, DLX1, DLX2, DLX3, DLX4, DMAC2L, DMAP1, DMPK, DMRTA1, DMTF1, DMWD, DMXL1, DMXL2, DNA2, DNAAF1, DNAAF10, DNAAF11, DNAAF19, DNAAF2, DNAAF3, DNAAF4-CCPG1, DNAAF5, DNAAF8,
DNAAF9, DNAH10, DNAH11, DNAH14, DNAH3, DNAH7, DNAI1, DNAI3, DNAI4, DNAI7, DNAJA1, DNAJA2, DNAJA3, DNAJB1, DNAJB11, DNAJB12, DNAJB14, DNAJB2, DNAJB5, DNAJB6, DNAJB9, DNAJC1, DNAJC10, DNAJC11, DNAJC13,
DNAJC14, DNAJC16, DNAJC17, DNAJC18, DNAJC19, DNAJC2, DNAJC21, DNAJC24, DNAJC25, DNAJC25-GNG10, DNAJC27, DNAJC27-AS1, DNAJC3, DNAJC30, DNAJC4, DNAJC5, DNAJC7, DNAJC8, DNAJC9, DNAJC9-AS1, DNAL1, DNASE1L1, DNASE1L2, DNASE2, DNER,
DNLZ, DNM1, DNM1L, DNM2, DNMBP, DNMT1, DNMT3A, DNMT3B, DNPEP, DNPH1, DNTTIP1, DNTTIP2, DOC2A, DOCK1, DOCK11, DOCK4, DOCK7, DOCK9, DOHH, DOK1, DOLK, DOLPP1, DONSON, DOP1A, DORIP1,
DOT1L, DPAGT1, DPCD, DPF1, DPF2, DPH1, DPH2, DPH3, DPH5, DPH6, DPH7, DPM1, DPM2, DPM3, DPP3, DPP7, DPP8, DPP9, DPY19L1, DPY19L2P2, DPY19L2P3, DPY19L3, DPY19L4, DPY30, DPYD,
DPYSL2, DPYSL4, DR1, DRAM1, DRAM2, DRAP1, DRC10, DRC2, DRC3, DRC4, DRC8, DRC9, DRG1, DRG2, DROSHA, DSCC1, DSE, DSN1, DSP, DSTN, DSTYK, DTD1, DTD2, DTL, DTNB,
DTNBP1, DTWD1, DTWD2, DTX3L, DTYMK, DUS1L, DUS2, DUS3L, DUS4L, DUSP1, DUSP10, DUSP11, DUSP12, DUSP14, DUSP15, DUSP16, DUSP18, DUSP19, DUSP2, DUSP22, DUSP23, DUSP28, DUSP3, DUSP5, DUSP6,
DUSP7, DUT, DVL1, DVL2, DVL3, DXO, DYM, DYNC1H1, DYNC1I2, DYNC1LI1, DYNC1LI2, DYNC2H1, DYNC2I1, DYNC2I2, DYNC2LI1, DYNLL1, DYNLL2, DYNLRB1, DYNLRB2, DYNLT1, DYNLT2, DYNLT2B, DYRK1A, DYRK1B, DYRK2,
DYRK3, DZANK1, DZIP1L, DZIP3, E2F1, E2F2, E2F3, E2F4, E2F5, E2F6, E2F7, E2F8, E4F1, EAF1, EAF2, EAPP, EARS2, EBAG9, EBF3, EBNA1BP2, EBP, EBPL, ECD, ECE1, ECE2,
ECH1, ECHDC1, ECHDC2, ECHS1, ECI1, ECI2, ECPAS, ECSIT, EDARADD, EDC3, EDC4, EDEM1, EDEM2, EDEM3, EDF1, EDN1, EDRF1, EEA1, EED, EEF1A1, EEF1A2, EEF1AKMT2, EEF1AKMT3, EEF1B2, EEF1D,
EEF1E1, EEF1E1-BLOC1S5, EEF1G, EEF2, EEF2K, EEF2KMT, EEFSEC, EEIG1, EEPD1, EFCAB10, EFCAB11, EFCAB12, EFCAB13, EFCAB14, EFCAB6, EFCAB7, EFEMP1, EFEMP2, EFHC1, EFHD2, EFL1, EFNA1, EFNA4, EFNA5, EFNB2,
EFR3A, EFR3B, EFTUD2, EGFR, EGLN2, EGLN3, EGR1, EGR4, EHBP1L1, EHD1, EHD2, EHD3, EHD4, EHHADH, EHMT1, EI24, EID1, EID2, EID2B, EID3, EIF1, EIF1AD, EIF1AX, EIF1B, EIF2A,
EIF2AK1, EIF2AK2, EIF2AK3, EIF2AK4, EIF2B1, EIF2B2, EIF2B3, EIF2B4, EIF2B5, EIF2D, EIF2S1, EIF2S2, EIF2S3, EIF3A, EIF3B, EIF3D, EIF3E, EIF3G, EIF3I, EIF3J, EIF3K, EIF3L, EIF3M, EIF4A1, EIF4A2,
EIF4A3, EIF4B, EIF4E, EIF4E2, EIF4EBP1, EIF4EBP2, EIF4EBP3, EIF4ENIF1, EIF4G1, EIF4G2, EIF4G3, EIF4H, EIF5, EIF5A, EIF5A2, EIF5B, EIF6, EIPR1, ELAC1, ELAC2, ELANE, ELAVL1, ELAVL3, ELF3, ELF4,
ELK1, ELK3, ELK4, ELL, ELL2, ELL3, ELMO2, ELMOD1, ELMOD2, ELMOD3, ELOA, ELOB, ELOC, ELOF1, ELOVL1, ELOVL2, ELOVL5, ELOVL7, ELP1, ELP2, ELP4, ELP5, ELP6, EMB, EMC1,
EMC10, EMC2, EMC3, EMC4, EMC6, EMC7, EMC8, EMC9, EMD, EME1, EME2, EMG1, EML1, EML3, EML4, EML6, EMSY, ENAH, ENC1, ENDOD1, ENDOG, ENDOV, ENG, ENGASE, ENHO,
ENKD1, ENKUR, ENO1, ENO1-AS1, ENO3, ENO4, ENOPH1, ENOSF1, ENOX2, ENPP1, ENSA, ENTPD3-AS1, ENTPD4, ENTPD5, ENTPD6, ENTPD7, ENTPD8, ENTR1, ENTREP3, ENY2, EOGT, EOLA1, EOLA2, EOMES, EP300,
EP400, EP400P1, EPAS1, EPB41L2, EPB41L4A-AS1, EPB41L4B, EPB41L5, EPC1, EPC2, EPCIP-AS1, EPDR1, EPG5, EPHA10, EPHA2, EPHA7, EPHB4, EPHX1, EPM2A, EPM2AIP1, EPN1, EPN2, EPOP, EPOR, EPRS1, EPS15
